# ZNF165

Organism: Homo sapiens
Source: Harmonizome dataset Pathway Commons Protein-Protein Interactions
Set type: interacting protein
Association: protein-protein associations from low-throughput or high-throughput protein-protein interaction data
Measurement: association by data aggregation

zinc finger protein 165. This gene encodes a member of the Kruppel family of zinc finger proteins. Members of this DNA-binding protein family act as transcriptional regulators. This gene is located within a cluster of zinc finger family members. The encoded protein may play a role in spermatogenesis. [provided by RefSeq, Jul 2008] (NCBI Entrez Gene Database, 7718)

Genes (15):
- KAT7 (lysine acetyltransferase 7)
- PDLIM7 (PDZ and LIM domain 7)
- SCAND1 (SCAN domain containing 1)
- ZNF446 (zinc finger protein 446)
- FAM124A (family with sequence similarity 124 member A)
- EWSR1 (EWS RNA binding protein 1)
- DVL2 (dishevelled segment polarity protein 2)
- KRTAP4-12 (keratin associated protein 4-12)
- ELOA2 (elongin A2)
- SUV39H1 (SUV39H1 histone lysine methyltransferase)
- ZKSCAN8 (zinc finger with KRAB and SCAN domains 8)
- ZNF250 (zinc finger protein 250)
- YJU2B (YJU2 splicing factor homolog B)
- ZNF24 (zinc finger protein 24)
- CCDC85B (coiled-coil domain containing 85B)

Link: http://www.ncbi.nlm.nih.gov/gene/7718
